Aquipseudomonas alcaligenes NBRC 14159: curated Gene Ontology annotations
Source: UniProt-GOA
Evidence codes: EXP inferred from experiment

arsenite methyltransferase activity (molecular function, GO:0030791)
- arsM (Arsenite methyltransferase): enables, EXP PMID:25681184
